Disease: digital ulcer
Species: Rattus norvegicus
Database: Rat Genome Database disease ontology annotations
Description: This disease involves painful, necrotic wounds on fingertips or bony prominences of fingers or toes. These ulcers often occur in systemic sclerosis and can be episodic, recurrent, or chronic.
Identifier: DOID:9009419
Synonyms: DU
Parent terms: is a Ulcer
Evidence codes: ISO sequence orthology

Genes annotated directly (2):
- Il25 (interleukin 25): ISO PMID:32686186
- Il17f (interleukin 17F): ISO PMID:32686186
